# PD085763

Organism: Homo sapiens
Source: Probes & Drugs

Targets (11):
- PDE4D (phosphodiesterase 4D): biochemical pActivity 5.12
- PDE1A (phosphodiesterase 1A): biochemical pActivity 8.7
- HTR2B (5-hydroxytryptamine receptor 2B): biochemical pActivity 6.6
- PDE2A (phosphodiesterase 2A): biochemical pActivity 5.23
- ADORA3 (adenosine A3 receptor): biochemical pActivity 6.43
- CYP2C19 (cytochrome P450 family 2 subfamily C member 19): biochemical pActivity 6.06
- PDE1B (phosphodiesterase 1B): biochemical pActivity 8.62
- PDE1C (phosphodiesterase 1C): biochemical pActivity 8.15
- PDE10A (phosphodiesterase 10A): biochemical pActivity 6.6
- PDE8B (phosphodiesterase 8B): biochemical pActivity 5.46
- PDE11A (phosphodiesterase 11A): biochemical pActivity 5.08
